GO Molecular Function Annotations 2015
Organism: Homo sapiens
Source: Harmonizome

RERE (poly-glutamine tract binding; Interacting selectively and non-covalently with a polyglutamine tract, i.e. a series of consecutive glutamine residues, in a protein. (Gene Ontology, GO_0008267))
PLAA (phospholipase a2 activator activity; Increases the activity of the enzyme phospholipase A2. (Gene Ontology, GO_0016005))
NPY (neuropeptide y receptor binding; Interacting selectively and non-covalently with a neuropeptide Y receptor. (Gene Ontology, GO_0031841))
LHPP, MINPP1, PHPT1 (phosphohistidine phosphatase activity; Catalysis of the reaction: phosphohistidine + H2O = histidine + phosphate. (Gene Ontology, GO_0008969))
ACAD11, ACADM (medium-chain-acyl-coa dehydrogenase activity; Catalysis of the reaction: acyl-CoA + acceptor = 2,3-dehydroacyl-CoA + reduced acceptor, where the acyl group is a medium-chain fatty acid residue. A medium chain fatty acid is any fatty acid with a chain length of between C6 and C12. (Gene Ontology, GO_0070991))
G6PC1, G6PC2, G6PC3 (glucose-6-phosphatase activity; Catalysis of the reaction: D-glucopyranose 6-phosphate + H2O = D-glucose + phosphate. D-glucopyranose is also known as D-glucose 6-phosphate. (Gene Ontology, GO_0004346))
GLCE (udp-glucuronate 5'-epimerase activity; Catalysis of the reaction: UDP-alpha-D-glucuronate = UDP-L-iduronate. (Gene Ontology, GO_0050379))
IDH1, IDH2, IDH3A, IDH3B, IDH3G (isocitrate dehydrogenase activity; Catalysis of the reaction: isocitrate + acceptor = 2-oxoglutarate + CO2 + reduced acceptor. (Gene Ontology, GO_0004448))
SLC15A2 (high-affinity oligopeptide transporter activity; Catalysis of the transfer of oligopeptide from one side of the membrane to the other. In high-affinity transport the transporter is able to bind the solute even if it is only present at very low concentrations. Oligopeptides are molecules that contain a small number (2 to 20) of amino-acid residues connected by peptide linkages. (Gene Ontology, GO_0015334))
SLCO2A1 (icosanoid transmembrane transporter activity; Catalysis of the transfer of icosanoids from one side of the membrane to the other. (Gene Ontology, GO_0071714))
SLC1A3 (high-affinity glutamate transmembrane transporter activity; Catalysis of the transfer of a solute or solutes from one side of a membrane to the other according to the reaction: glutamate(out) + H+(out) = glutamate(in) + H+(in). In high-affinity transport the transporter is able to bind the solute even if it is only present at very low concentrations. (Gene Ontology, GO_0005314))
KCNK4 (temperature-gated cation channel activity; Catalysis of the transmembrane transfer of a cation by a channel that opens in response to a temperature stimulus (e.g. exposure to a temperature range different than the optimal temperature for that organism). (Gene Ontology, GO_0097604))
SLC1A1 (cysteine transmembrane transporter activity; Catalysis of the transfer of cysteine from one side of the membrane to the other. (Gene Ontology, GO_0033229))
GLYCTK (glycerate kinase activity; Catalysis of the reaction: D-glycerate + ATP = 3-phospho-D-glycerate + ADP + 2 H(+). (Gene Ontology, GO_0008887))
RFK (riboflavin kinase activity; Catalysis of the reaction: ATP + riboflavin = ADP + FMN + 2 H(+). (Gene Ontology, GO_0008531))
SIDT1, SIDT2 (nucleic acid transmembrane transporter activity; Catalysis of the transfer of nucleic acids from one side of a membrane to the other. Nucleic acids are single or double-stranded polynucleotides involved in the storage, transmission and transfer of genetic information. (Gene Ontology, GO_0051032))
EPO, RNF41 (erythropoietin receptor binding; Interacting selectively and non-covalently with the erythropoietin receptor. (Gene Ontology, GO_0005128))
NAGK (n-acetylglucosamine kinase activity; Catalysis of the reaction: N-acetyl-D-glucosamine + ATP = N-acetyl-D-glucosamine 6-phosphate + ADP + 2 H(+). (Gene Ontology, GO_0045127))
ACTN2, TCAP (titin z domain binding; Interacting selectively and non-covalently with the titin Z domain, which recognizes and binds to the C-terminal calmodulin-like domain of alpha-actinin-2 (Act-EF34), adopts a helical structure, and binds in a groove formed by the two planes between the helix pairs of Act-EF34. (Gene Ontology, GO_0070080))
APOA5, APOC2, APOH (lipoprotein lipase activator activity; Increases the activity of a lipoprotein lipase, an enzyme that catalyzes of the hydrolysis of a lipid within a lipoprotein. (Gene Ontology, GO_0060230))
CYP4F2 (tocotrienol omega-hydroxylase activity; Catalysis of the reaction: tocotrienol + O2 + NADPH + H+ = 13'-hydroxy-tocotrienol + NADP+ + H2O . (Gene Ontology, GO_0052872))
DNALI1 (dynein heavy chain binding; Interacting selectively and non-covalently with a heavy chain of the dynein complex. (Gene Ontology, GO_0045504))
CMPK1, UCK1, UCK2, UCKL1 (uridine kinase activity; Catalysis of the reaction: ATP + uridine = ADP + UMP. (Gene Ontology, GO_0004849))
SPHK1, SPHK2 (sphinganine kinase activity; Catalysis of the reaction: ATP + sphinganine = ADP + sphinganine 1-phosphate. (Gene Ontology, GO_0008481))
SLC7A2 (high-affinity lysine transmembrane transporter activity; Catalysis of the transfer of lysine from one side of a membrane to the other. In high-affinity transport the transporter is able to bind the solute even if it is only present at very low concentrations. (Gene Ontology, GO_0005292))
ALDH7A1 (l-aminoadipate-semialdehyde dehydrogenase activity; Catalysis of the reaction: L-2-aminoadipate 6-semialdehyde + NADP+ + H2O = L-2-aminoadipate + NADPH + H+. (Gene Ontology, GO_0004043))
RALGPS1, RGL1, RGL3 (ral guanyl-nucleotide exchange factor activity; Stimulates the exchange of guanyl nucleotides associated with a GTPase of the Ral family. Under normal cellular physiological conditions, the concentration of GTP is higher than that of GDP, favoring the replacement of GDP by GTP in association with the GTPase. (Gene Ontology, GO_0008321))
ATP2B2, TNNT3 (calcium-dependent atpase activity; Catalysis of the reaction: ATP + H2O = ADP + phosphate. This reaction requires the presence of calcium ion (Ca2+). (Gene Ontology, GO_0030899))
SLC22A1, SLC22A3, SLC6A3 (dopamine transmembrane transporter activity; Catalysis of the transfer of dopamine from one side of the membrane to the other. Dopamine is a catecholamine neurotransmitter and a metabolic precursor of noradrenaline and adrenaline. (Gene Ontology, GO_0005329))
SLC25A33, SLC25A36 (pyrimidine nucleotide transmembrane transporter activity; Catalysis of the transfer of a pyrimidine nucleotide, any compound consisting of a pyrimidine nucleoside esterified with (ortho)phosphate, from one side of a membrane to the other. (Gene Ontology, GO_0015218))
